THAP2 (THAP domain containing 2)
Homo sapiens, ChEA3, Enrichr query co-occurrence library

Content: the 300 genes that most often appear with the factor in gene lists submitted for enrichment analysis

Co-occurring genes (299):
NCOA3, EGR1, BHLHE40, COLEC11, ATF3, FOS, PDPK1, DDR2, DDIT4, HOOK2, ARRDC3, JUN, DUSP6, DUSP12, ARID5B, TXNIP, VEGFA, POLR1G, BTG2, RGS2, CTDSP2, CDKN1A, MYC, HSPH1, SERPINB8,
BTG1, LCOR, CITED2, AURKB, CHORDC1, PHLDA1, PTGS2, CCN1, CXCL10, GADD45B, FZD9, DLEC1, FEM1C, SLC7A11, PIGU, CREBRF, PRKCSH, VSIG2, SRCAP, CPEB4, NABP1, DNAJB4, RHOB, GATD3, CREB1,
IFIT2, LRIG1, POLR1B, PDE4B, NR4A2, TNFAIP3, CELSR1, SLC38A2, KLF9, EFNA2, ZEB2, KLHL24, MXD1, NAMPT, PMAIP1, PRNP, SOX4, BIRC3, NFIL3, JUNB, PLK2, ID1, NFIA, NFKBIZ, NR4A1,
PTP4A1, GADD45A, PIK3R1, ZBTB20, SLC5A3, CCND2, FOSL2, RFX3, PXDN, ZFC3H1, HBEGF, THBS1, HOOK1, KLF4, FOSB, TRIB1, CHD6, SKIL, BCL6, SOCS3, CFLAR, JAG1, CCN2, ARL5B, TSC22D2,
ID3, HECA, TENT5A, KLF6, DDIT3, ID2, ANKRD12, DUSP5, SGK1, PTP4A3, HOOK3, DPYSL2, MAFF, FANCA, BCL2, IRS2, PTEN, BMPR2, GDF15, RND3, MSMO1, NRP1, ZFP36L1, ZBTB10, CCNG2,
MLF2, PCMTD1, IRS1, ZFP36, MBNL2, TSC22D3, JMJD1C, PLPPR3, CHEK2, ETNK1, CHD9, CD44, STK17B, IFI44, SOCS2, TOB1, HIF1A, NRIP1, TCF7L2, RNF141, HHAT, ERRFI1, ADM, ENC1, IER3,
PGAP1, DUSP4, PCDHB16, GNPDA1, NFKBIA, TRPS1, SERPINE2, HIVEP2, OSBPL8, P4HA1, SMIM29, PGM2L1, EDN1, HYCC2, NR1D2, NR4A3, IRF1, CD55, HNRNPU, TRAF3, TINAGL1, KITLG, SPRED1, MTSS1, BCL3,
DUSP10, ZBTB41, PCF11, B3GNT2, SSBP2, ETS2, NFAT5, BCL11A, FADS1, RRM2, PDE4D, INHBA, TIPARP, MARCKS, JMY, IFIT3, KLF7, FOXO3, CEBPD, TFRC, FUBP1, SIRT1, LPP, PTPN4, MCL1,
KBTBD8, ARHGAP5, IDI1, CREM, MBNL1, PNRC1, ABCA1, DMTF1, WSB1, RSAD2, AHR, FLNB, BCL2L11, KDM6B, IL6, WEE1, BRIP1, NR3C1, TET1, ELL2, ZFP36L2, TET2, BACH2, WNK1, SLC6A6,
MYLIP, PIK3R3, LDLR, CYP1B1, CELF2, PFKFB3, GEM, OSER1, IFIT1, MXI1, FNDC3B, IRF2BP2, MEF2C, IL6ST, KLF10, CDC42EP3, ZC3H12C, CHAC1, IGF1R, PSD3, IGFBP3, CD2AP, LNPEP, SPRY2, PPP1R15A,
NFE2L2, TMED5, EMP1, SESN3, LUC7L3, DNAJB9, BRWD1, KLF12, RGS16, TOP1, PDE4DIP, HYAL1, NCOA7, CEBPB, KDM7A, EIF5, PFKFB2, ITGA6, CDK6, RORA, ERBIN, PURA, CXCR4, FN1, VIM,
INSIG1, TIA1, SGK3, HSPA4L, CCND1, TCF12, ICAM1, ITGB8, IFRD1, CKS2, TSC22D1, ADD3, STAT1, NAPEPLD, KRCC1, DDX60, RAB8B, GNA13, NIPBL, TNFRSF12A, IVNS1ABP, ZNF292, FSD1L, FOXP1
